# Cancer stem cell, Brain, Malignant Peripheral Nerve Sheath Tumor

Organism: Homo sapiens
Source: CellMarker 2.0
Tissue: Brain
Condition: Malignant Peripheral Nerve Sheath Tumor

Marker genes (4):
- Nestin: review (PMID 25940879)
- NGFR (nerve growth factor receptor): reported as CD271; review (PMID 25940879)
- POU5F1 (POU class 5 homeobox 1): reported as OCT4; review (PMID 25940879)
- PROM1 (prominin 1): reported as CD133; review (PMID 25940879)

Papers: Nestin as a marker of cancer stem cells. Cancer science 2015 (PMID 25940879)
